GO term: 3'-5'-RNA exonuclease activity
Species: Pseudomonas aeruginosa PAO1
Database: Gene Ontology annotations
Description: Catalysis of the sequential cleavage of mononucleotides from a free 3' terminus of an RNA molecule.
Identifier: GO:0000175
Synonyms: 3'-5' exoribonuclease activity; 3'-5'-exoribonuclease activity
Parent terms: is a 3'-5' exonuclease activity; is a RNA exonuclease activity, producing 5'-phosphomonoesters
Child terms with annotated genes: exoribonuclease II activity (1)
Aspect: molecular function
Evidence codes: IBA biological aspect of ancestor; IEA electronic annotation

Genes annotated directly (6):
- PA1575 (hypothetical protein): enables, IEA; IBA
- rph (ribonuclease PH): enables, IEA
- rnd (ribonuclease D): enables, IBA
- sbcB (exonuclease I): enables, IEA
- orn (oligoribonuclease): enables, IEA
- pnp (polynucleotide phosphorylase): enables, IBA

Further genes annotated to more specific terms (1):
rnr
